Organism: Homo sapiens
Source: Harmonizome dataset GeneSigDB Published Gene Signatures
Set type: PubMedID
Association: gene-PubMedID associations by PubMedID of publication reporting gene signature
Measurement: association by data aggregation

Genes (35):
ADH1C, ALDOB, ARX, BTNL8, C6orf58, CLDN18, CLDN23, COL10A1, COL11A1, COL8A1, CPS1, CTHRC1, FAP, FN1, FNDC1, GAS1, GP2, HAVCR2, HBA1, HBB, HEPACAM2, IGF2BP3, INHBA, ITGBL1, NDUFA7,
OTC, POLD4, REG1A, REG3A, REG4, SFRP2, SFRP4, SPP1, SULF1, TFF2

Gene list: 17297478-Table1
Study: PMID:17297478
Link: http://genesigdb.org/genesigdb/signaturedetail.jsp?signatureId=17297478-Table1
